SKI (SKI proto-oncogene)
Homo sapiens, ChEA3 tissue library, lung

Content: genes co-expressed with the factor in samples of this tissue

Co-expressed genes (300):
ZBTB4, PHF2, ARHGEF17, PLXND1, TNS1, LTBP4, NFIX, ADD1, HDAC7, LRP1, IQSEC1, CTDSP2, KLF13, RAPGEF1, TNS2, ZMIZ1, KANK2, DAB2IP, TBC1D2B, ADARB1, WDTC1, ARHGAP31, SYNPO, HEG1, RERE,
NOTCH1, TIMP3, TNXB, TRIM8, EPAS1, MAPKAPK2, NDST1, CASKIN2, DAAM2, CBX7, PLEKHM2, ARAP3, PTPN21, MLLT6, PI4KA, SIK2, ACE, CREBBP, FOXO4, LTBP2, MYO9B, DCHS1, FYCO1, ATXN1L, LAMB2,
TBX2, TOM1L2, RPS6KA2, H6PD, DOCK6, SCN4B, RIPOR1, TACC1, MLLT1, PBX2, CD93, SLC12A4, UBL3, CYBRD1, SLIT3, COL5A3, RBMS2, ZBTB47, ARAP1, SORBS3, RP11-958N24.1, AHNAK, CGNL1, KMT2D, EFCC1,
SH3D19, TAOK2, TBX4, ADAMTS8, UBP1, RAB11FIP3, RTL5, TPPP, VASH1, SRRM2, TLNRD1, AEBP1, CAMKK2, FBLN5, SASH1, ENG, LAMP1, GABBR1, AOC3, MEGF6, MARF1, CITED2, MYO1C, PRX, N4BP1,
PLXNA2, ABR, CDH5, TBC1D9, FBLN1, NKD1, MGAT3, FZD1, ETS1, ERG, MYH10, DLC1, IL4R, REXO1, SETD1B, SNX1, HEYL, SHANK3, TGFBR2, NPNT, PRELP, AC255361.1, IL1R1, PNPLA6, TUBGCP6,
NBEAL2, ZCCHC14, EPB41L2, COL6A6, STAT6, PDZD2, KLF9, SUSD6, ARHGEF11, ARHGEF2, LRIG1, MINK1, AQP1, CLIC5, SRF, RGL1, ATN1, DOCK4, ZC3H7B, MAP3K6, CRAMP1, PCDHGC3, QKI, KCTD12, SORT1,
TLE2, SELENOP, MAMDC2, CACNA2D2, TMEM63B, ROBO4, WWC2, CD34, FIBIN, TLE5, FBRS, ADAMTS7P3, TIMP2, RASL12, A2M, PALM2AKAP2, HSPA12B, GPRASP1, FGD5, PCDHGB7, RASSF3, NUMA1, ADCY7, ADAMTS1, GPR17,
CABIN1, SHROOM4, KIF1C, EML3, TP53INP2, CYYR1, MMRN2, DNAJB2, RAB11FIP1, ACVRL1, TEK, NOTCH4, ANKS1A, SNX33, CABLES1, LMO7, ADAMTSL4, DDX17, ABI3BP, CNOT12, ITGA8, HIPK1, RP11-1212A22.1, ADH1B, TOB2,
ECM2, PRKACA, FOSL2, ARHGEF40, WWC3, ADAMTSL2, NBL1, PER1, CLEC14A, BMPR2, PTPRB, LDB1, AXIN2, MBD6, BCL2L2, VPS39, MAF, IGSF10, ZSWIM8, PKD1, MEF2A, WDR26, ABCA8, FHOD1, C1QTNF7,
KHNYN, CTIF, HLF, SPARCL1, GAS7, DYRK1A, TNK2, SSTR1, RBPMS, GRK5, PODN, CIC, CHRDL1, PICALM, TMEM47, PPP1R13B, CTSO, APLP2, NES, EDNRA, ATP2B4, MCL1, EDNRB, FCHSD2, PAFAH1B1,
ANOS1, EHD2, CTDSP1, SLC41A1, GAB2, NRBP2, GRIA1, NYNRIN, HSPG2, CCDC85A, ADCY4, THRA, ARHGEF15, LMTK1, AFF1, SCARB2, ZNF316, DOT1L, EOGT, MGRN1, AGPAT3, NXPH3, SLC35E2B, ADGRF5, RIPK1,
JCAD, SF1, CAVIN1, ZMYND11, DNAAF9, SEMA3G, GNB1, MRC2, CASZ1, CTSZ, PIEZO1, SHC3, SFTPA2, SAP30L, RASIP1, CICP14, SIDT2, SPON1, SSC5D, MTARC2, DOCK9, YAP1, SOD3, GRAMD4, PHF10
